Gene set: SMAD protein signal transduction
Species: Homo sapiens
Database: Harmonizome dataset GO Biological Process Annotations 2023
Description: The cascade of processes by which a signal interacts with a receptor, causing a change in the activity of a SMAD protein, and ultimately effecting a change in the functioning of the cell. (Gene Ontology, GO_0060395)
Link: http://amigo.geneontology.org/amigo/term/GO_0060395
Set type: biological process
Association: gene-biological process associations from curated gene annotations
Measurement: association by literature curation

Genes (52):
GDF2, GDF1, TGFB3, GDF10, BMP10, ZMIZ1, GDF5, SMAD2, GDF7, GDF11, TGFB1, INHA, LEFTY1, GDF9, INHBB, ZMIZ2, ABTB3, MSTN, SKI, GDF15, BMP2, MAGI2, NUP93, BMP3, CITED1,
ATOH8, RUNX2, LEFTY2, TGFB2, BMP7, GARS1, GDF3, BMP6, INHBC, SMAD6, HIPK2, BMP5, INHBA, NODAL, BMP8B, BMP4, SMAD4, GDF6, SMAD7, BMP15, SMAD5, SMAD9, FOS, SMAD3, JUN,
BMP8A, INHBE
